Compound: CEAROIN
Species: Homo sapiens
Database: Probes & Drugs

Targets (10):
- HPGD (15-hydroxyprostaglandin dehydrogenase): biochemical pActivity 5.35
- CYP3A4 (cytochrome P450 family 3 subfamily A member 4): biochemical pActivity 6.1
- RORC (RAR related orphan receptor C): biochemical pActivity 4.85
- FFP: biochemical pActivity 4.95
- MAPT (microtubule associated protein tau): biochemical pActivity 4.9
- RECQL (RecQ like helicase): biochemical pActivity 4.65
- HSD17B10 (hydroxysteroid 17-beta dehydrogenase 10): biochemical pActivity 4.9
- KDM4E (lysine demethylase 4E): biochemical pActivity 5.35
- FBXO3 (F-box protein 3): biochemical pActivity 5.45
- LMNA (lamin A/C): biochemical pActivity 4.65
